SW1116
Homo sapiens, Harmonizome dataset CCLE Cell Line Gene CNV Profiles

Set type: cell line
Association: gene-cell line associations by copy number variation of gene across cell lines
Measurement: copy number variation by microarray

High copy number (714):
GALNT10, PCDH11X, NUCB2, LYNX1, LY6D, TJP1, GTF2H2, LOC647859, N4BP2L1, ZAR1L, N4BP2L2-IT2, MICOS10P1, N4BP2L2, BRCA2, TPTE2P1, AMER2, PABPC3, CPAP, ATP12A, RNF17, MTUS2-AS1, SLC46A3, SLC7A1, C1QTNF9, MEDAG,
TEX26-AS1, LINC00398, LINC00426, NAIP, MIR4499, MIR4669, SH3GLB2, DOLPP1, MIGA2, CRAT, PTPA, IER5L, PTGES, C9orf78, TOR1B, TOR1A, GPR107, FNBP1, RFC3, PDS5B, EQTN, UBL3, FCN1, LINC00544, LINC00297,
SHISA2, GPR12, RNF6, CDK8, KATNAL1, WASF3, TPTE2P6, HMGB1, USPL1, MTMR6, LINC00927, NUP58, MTIF3, GTF3A, RASL11A, SNORD102, SNORA27, RPL21, OLFM1, POMP, RNU6-67P, BASP1P1, SGCG, GSX1, LINC00327,
SACS, POLR1D, LNX2, SPATA13-AS1, MIR2276, SPATA13, PCOTH, C1QTNF9B, MIPEP, LINC00424, ZDHHC20, MICU2, SAP18, SKA3, MRPL57, FGF9, MTUS2, MIPEPP3, HSPH1, CCDC88A, LATS2, GJB6, XPO4, EEF1AKMT1, EXOSC2,
PRDM12, RNU6-78P, RXFP2, MYMK, SURF2, MED22, ADAMTS13, SURF1, REXO4, SNORD24, SLC2A6, CACFD1, STKLD1, SNORD36B, SNORD36C, SNORD36A, SURF4, RPL7A, FAM163B, ADAMTSL2, DBH, ALOX5AP, GTF3C5, GFI1B, GUSBP9,
TSC1, BRD3OS, BRD3, RNU6ATAC, MIR3689E, MIR3689C, MIR3689F, MIR3689D2, FCN2, MIR3689B, MIR3689A, MIR3689D1, C9orf50, NTMT1, ASB6, LINC00963, DOLK, NUP188, ODF2, DYNC2I2, GLE1, SLC27A4, ZER1, SPTAN1, LOC100506100,
ZDHHC12, ST6GALNAC6, PKN3, AK1, SET, MIR4672, CERCAM, URM1, MIR219A2, MIR219B, ENDOG, TBC1D13, LRRC8A, SPOUT1, PHYHD1, LINC02913, PRRX2, LOC100272217, ASS1, NCS1, GJA3, GJB2, TRUB2, COQ4, WDR5,
BBLN, LCN2, CIZ1, PPP1R26, OBP2A, PPP1R26-AS1, LCN1, PIERCE1, PAEP, KCNT1, LCN9, GLT6D1, SOHLH1, CAMSAP1, LINC01502, MRPS2, KL, STARD13-AS, LINC00423, RNU6-76P, MOB3B, LOC401557, LINC02907, SWI5, GOLGA2,
MIR199B, DNM1, MIR3154, USP12, IL16, MESD, TLNRD1, MIR4514, CFAP161, LINC00442, TUBA3C, RNU6-52P, STARD5, TMC3, ZFAND6, FAH, LINC00421, ANKRD26P3, MIR2861, MIR3960, CDK9, ENG, FPGS, PTRH1, CFAP157,
MIR3911, TTC16, TOR2A, SH2D3C, PAN3-AS1, PAN3, URAD, FLT1, MPHOSPH8, PSPC1, IL17D, CRYL1, IFT88, TNFRSF19, SPACA9, GTF3C4, FUBP3, SURF6, SAXO2, MEX3B, TPTE2, ABO, RALGDS, GBGT1, OBP2B,
ZMYM2, SARDH, ST6GALNAC4, PIP5KL1, TTF1, DDX31, BARHL1, LOC283692, LOC338963, AP3B2, CPEB1, KYAT1, WHAMM, LOC283693, FSD2, SCARNA15, CFAP77, NACC2, TMEM250, ENTR1, PMPCA, SNAPC4, CARD9, DNLZ, MIR602,
EHMT1, NSMF, ENTPD8, NOXA1, FLT3, NRARP, LHX3, MIR3621, LRRC26, TMEM203, RNF224, CIMIP2A, TUBB4B, TPRN, CYSRT1, SLC34A3, SSNA1, RNF208, ANAPC2, NDOR1, SLC25A25-AS1, PTGES2-DT, PTGES2, ZNF79, RPL12,
SNORA65, LRSAM1, C9orf163, SEC16A, INPP5E, MAMDC4, PHPT1, EDF1, UBAC1, NIBAN2, MED27, UCK1, RAPGEF1, MIR549A, PARP4, LINC00929, DNM1P41, ABHD17C, ARNT2, SDK1, STXBP1, MATN3, CDX2, PDX1, PLPP7,
ATP5F1EP2, FBXW5, C8G, LCN12, MIR4479, TRAF2, LCNL1, PTGDS, CLIC3, PAXX, SNORD62B, SNORD62A, POMT1, PRRC2B, RAMAC, AK8, EFL1, ZMYM5, DPM2, COL5A1, ZMYND19, ARRDC1-AS1, ARRDC1, MIR4292, AJM1,
EEIG1, SLC2A8, GARNL3, STPG3-AS1, STPG3, NELFB, TOR4A, NAIF1, SLC25A25, ANGPTL2, TUBBP5, B3GLCT, TEX26, ANKRD20A9P, SETX, NTNG2, DPH7, MRPL41, ATP8A2, DPP7, GRIN1, MAN1B1, RALGPS1, AIF1L, FAM78A,
ENTPD2, NPDC1, FUT7, LINC02908, ABCA2, SAPCD2, MAN1B1-DT, UAP1L1, QRFP, FIBCD1, LAMC3, STARD13, LCN8, MIR4673, GOLGA6L5P, CCDC183, TMEM141, CCDC183-AS1, RABL6, LCN15, UBE2Q2P16, CEMIP, SH3GL3, RXRA, PNPLA7,
LOC100128714, MIR548AP, NMB, WDR73, LINC00933, ZSCAN2, SCAND2P, LCN10, SNHG7, SNORA17B, LOC100128593, DIPK1B, LCN6, SNORA17A, EFL1P1, VAV2, PDE8A, ALPK3, SLC28A1, SEC11A, ZNF592, ABL1, NUP214, UBE2Q2P1, MIR4674,
EGFL7, AGPAT2, MIR126, LOC642423, KLHL25, MIR1276, GPSM1, DKFZP434A062, QSOX2, HOMER2, FRY, LOC441601, CELP, OR4C13, LOC646813, CACNA1B, NRP2, ARFGAP2, PACSIN3, OR4S1, OR4C12, SPI1, MADD, MYBPC3, CELF1,
PSMC3, SLC39A13, RAPSN, MTCH2, NR1H3, DDB2, ACP2, CSTPP1, CEL, FNBP4, AGBL2, VWDE, WDR35, OR4C3, ATG13, OR4B1, OR4X1, OR4X2, NDUFS3, C1QTNF4, FAM180B, KBTBD4, PTPMT1, PPWD1, CENPK,
NUP160, RGS7BP, ARHGAP1, PART1, OR4C45, FOLH1, SREK1, KGD4, SREK1IP1, RNF180, NOTCH2NLA, OR4A47, TRAPPC13, TRIM23, TRIM64C, LOC100303749, HTR1A, SHISAL2B, SLC30A5, PIK3R1, CENPH, CCNB1, PTPRJ, CCDC125, TAF9,
RAD17, SGTB, DIMT1, CDK7, LRRC70, TRIM49B, TRIM51G, CWC27, ADAMTS6, ADAMTSL3, NLN, CD180, ERBIN, KIF2A, ZNF133, IPO11, SMIM15, FRMPD2B, MARVELD2, ERCC8, AKAP13, TENT2, LOC440040, CMYA5, COX7C,
SNORD138, AGGF1, ZBED3, CRHBP, SNORA47, BDP1, ZNF366, ENC1, LINC03122, MTX3, THBS4, JMY, HOMER1, EEF1DP3, NCRUPAR, F2R, S100Z, OTP, F2RL2, TBCA, SCAMP1, LHFPL2, MIR3977, SCARNA18, TMEM167A,
XRCC4, MIR4803, MAP1B, PTCD2, MRPS27, PMCHL2, ZBED3-AS1, MIR4804, TNPO1, MCCC2, BTF3, FOXD1, NSA2, GFM2, ELOVL7, ARRDC3, ARRDC3-AS1, POLR3G, MBLAC2, LYSMD3, SERINC5, SLF1, ZSWIM6, RPS23, WDR41,
PDE8B, ATG10, ZCCHC9, NBPF22P, F2RL1, ACOT12, TMEM171, BHMT, MIR5003, BHMT2, POLK, POC5, HAPLN1, VCAN, ANKRD34B, ZFYVE16, FAM151B, CRSP8P, LOC644936, UTP15, ANKRA2, MIR3660, GCNT4, FAM169A, TMEM174,
DEPDC1B, FAM81B, MIR9-2, POU5F2, GPR150, RFESD, CCNH, MIR4280, RASA1, TMEM161B-DT, TMEM161B, CETN3, MIR2277, RASGRF2, DMGDH, AP3B1, NR2F1, ATP6AP1L, MTRNR2L2, DHFR, ARSB, NR2F1-AS1, LINC01554, RHOBTB3, GLRX,
SPATA9, CARTPT, NSD3, NDUFAF2, ERAP2, CAST, ERAP1, MIR9-2HG, PIK3CA, ARSK, RIOK2, LIX1, MSH3, ELL2, ARHGEF28, FCHO2, ANKRD31, LNPEP, SKIC3, PCSK1, MEF2C, EDIL3, TSSK1B, YTHDC2, GABRA5,
MIR583, SPZ1, KIAA0825, HEXB, TSLP, DPH6-DT, RGMB-AS1, SSBP2, HMGCR, C5orf24, CAMLG, DDX46, EPB41L4A-AS2, CKMT2-AS1, MCTP1, CKMT2, STARD4, YAP1, KCNN2, CATSPER3, TXNDC15, MIR4461, PCBD2, REEP5, ACSL6,
TMED7, TICAM2, TMED7-TICAM2, FEM1C, IL3, CSF2, SLC25A46, PITX1, MAST4, LINC01023, RGMB, MECOM, P4HA2, LOC100289230, ADGRV1, CHD1, MIR1289-2, SEC24A, SMAD5-AS1, IL9, LOC340074, SLC25A48, SRP19, MACROH2A1, FER,
FAM74A1, FAM174A, FSTL4, HSD17B4, NREP-AS1, MINAR2, SNORA13, EPB41L4A-AS1, MIR3936HG, MIR3936, PDLIM4, SLC22A4, ST8SIA4, FNIP1

Low copy number (649):
PDZK1, NBEAL1, RP1L1, FSCB, PHF3, APOD, PLCB1, SLCO3A1, MLC1, MYO1E, CIMAP1B, TLE4, VPS13A-AS1, FOXB2, CEP78, PCA3, PSAT1, RFK, RPSAP9, MIR548AU, VPS13A, CARNMT1, C9orf40, GDA, ZFAND5,
ALDH1A1, FLJ20518, ERI3, LINC00907, MRC2, TRPM6, C9orf57, MIR204, NAALADL2, ANXA1, PGM5-AS1, IDO1, TCIM, ZNF286A, LOC646762, GNAQ, LINC00965, FRMPD1, RORB, NMRK1, CEMIP2, ABHD17B, H2BC18, SMC5-DT, MAMDC2-AS1,
CFAP95-DT, PTAR1, CATSPER2, GPR137B, PABIR1, PRKACG, SH3PXD2A, TMEM252, USP17L4, USP17L1, HLA-DQA1, C9orf85, KLF9, SMC5, BANCR, ENTREP1, COL11A1, PGM5, CABYR, TTC39C, PALM2AKAP2, MIR320C2, COLEC11, OSTF1, ZNF705G,
CFAP95, HRH4, IMPACT, OSBPL1A, IFT22, FAM66B, ADAMDEC1, GNA14, RNF122, DUSP26, NKX3-1, STC1, MIR4318, SS18, PSMA8, NKX2-6, LZTS1, ATP6V1B2, INTS10, LPL, LZTS1-AS1, SDHAP2, TJP2, PRUNE2, CKMT1A,
NEFL, NEFM, USP17L3, ADAM7, USP17L8, MAK16, TTI2, PPP2CB, UBXN8, GSR, RBPMS-AS1, LOC286114, CDC42BPA, AMY2A, FAM86DP, TEX15, SLC18A1, CNOT7, ZDHHC2, FGF20, NRG1-IT3, ENTPD4, MIR3148, SARAF, FGL1,
LINC00589, FAM86B2, MBOAT4, RBPMS, AQP4, LEPROTL1, PCAT18, SMIM18, MIR383, SYT4, PURG, NAT2, TNFRSF10A, R3HCC1, TNFRSF10A-DT, MIR4287, ESCO2, DUSP4, INTS9, EXTL3, MIR4288, PBK, VPS37A, SEC22B, DCTN6,
LINC02209, C8orf48, PSTPIP2, FAM86B1, MIR3622B, MIR3622A, CLU, XPO7, NPM2, FGF17, DOK2, ELP3, SFTPC, MIR320A, PHYHIP, POLR3D, LGI3, REEP4, PIWIL2, LOC100507156, LOC286059, SLC14A1, C8orf58, SORBS3, PDLIM2,
BIN3-IT1, TAF4B, MIR548I3, GFRA2, LOC100128993, NAT1, SH2D4A, PCM1, TMC1, CHMP7, TNFRSF10D, PDGFRL, PNOC, FZD3, MIR3926-1, MIR3926-2, LONRF1, MIR4319, TRPM3, HAUS1, EPG5, CCDC25, CHRNA2, TRIM35, PNMA2,
PPP1R3B, MIR4660, HR, NUDT18, FBXO16, DMTN, ERI1, RHOBTB2, TNFRSF10B, AQP4-AS1, LOC254896, LOC729950, GCNT1, POFUT3, WRN, ASAH1, ZNF395, FXN, KIF13B, SIGLEC15, ARK2N, MIR597, MIR124-1, MIR124-1HG, GTF2E2,
HDHD2, ATP5F1A, EPHX2, DPP10, CLDN23, TYW1, UPK3BL1, POLR2J2, FHIP2B, EGR3, MIR1539, SNORD58B, RPL17, SNORD58A, SNORD58C, C18orf32, RPL17-C18orf32, BMP1, B4GALT6, SLC25A52, PPFIA2, HMBOX1, ACAA2, SCARNA17, IDO2,
FAM27B, ELOA3BP, ELOA3DP, ELOA2, ELOA3P, MIR4743, ACOT7, ANKRD36B, MIR302F, IER3IP1, SCARA3, PTK2B, DSC2, DSC1, PTGER4P2-CDK2AP2P2, RASA4, FHIT, ADRA1A, PPP3CC, KCTD1, TRAPPC8, SPDYE2B, SPDYE2, MIR4744, RNF125,
TTR, RNF138, DEFB134, NUGGC, MSR1, ZBTB7C, AQP7P1, SMAD7, CDH19, FAM86B3P, DSC3, LOC100652770, PPP2R2A, MIR548AV, SLC39A14, LIPG, OR4F21, DEFA5, MEP1B, ARK2C, PRAG1, DPYSL2, CELF4, MIR5011, DSG1,
DSEL, DSG2, BNIP3L, MFHAS1, LOXL2, FAM66E, MIR4659A, MIR4659B, FFAR3, WBP11P1, DEFA3, TNKS, LOC100287015, LINC00208, DSG4, LOC157273, ZNF521, SLC35G5, PRKAB2, PDIA3P1, GS1-24F4.2, ZNF271P, ZNF24, ZNF396, BIN3,
PEBP4, INO80C, DSG3, AGPAT5, PIAS2, CFAP53, HYDIN2, MBD1, CXXC1, MIR3975, MIR187, C18ORF21, TDH, TRMT9B, DEFA4, MTUS1, CGN, MIR554, KLHL14, ZNF687, PI4KB, RFX5, PIP5K1B, CDH2, SMAD2,
CHD1L, GPHRB, C18orf54, STARD6, GJA8, DEFB135, CHST9, ADAM28, MIR3591, MIR122, TIPE2, TNFAIP8L2-SCNM1, SEMA6C, CCAR2, FMO5, PRSS55, VPS72, MAPRE2, LYSMD1, TMOD4, SCNM1, PSMD4, LOC100506990, PIP5K1A, MIR4320,
DEFB1, ZMAT4, ACP6, GALNT1, ST8SIA5, MC4R, SLC39A6, ELP2, SNORA37, SLC7A2, POLI, SERPINB2, HMSD, NEIL2, DTNA, FECH, NARS1, PMAIP1, SERPINB13, SERPINB12, SERPINB7, MIR1322, VPS4B, KDSR, H3C13,
MIR598, SERPINB3, SELENBP1, POGZ, MIR5087, ZCCHC2, TNFRSF10C, PPIAL4G, ANKRD20A12P, RUMY4, H2AC21, H2AC20, SV2A, BOLA1, H2BC21, BOD1L2, ST8SIA3, FAM167A-AS1, SF3B4, OTUD7B, MTMR11, DYNAP, RPTN, S100A10, TCHHL1,
S100A11, LOC728989, PLEKHO1, PRPF3, LOC400654, FCGR1A, TXNL1, LOC642236, CDH20, DEFB136, MIR4257, MCL1, FALEC, ECM1, ADAMTSL4, TPGS2, TARS2, SKA1, CIART, LINGO4, NOL4, SERPINB4, CELF3, OAZ3, RIIAD1,
CCDC68, SOX7, RAB27B, DYM, LOC100132111, C2CD4D, THEM4, THEM5, KATNAL2, CTSS, ENSA, GOLPH3L, CTSK, C1orf54, KC6, LOC100505474, ZNF532, CA14, APH1A, ANP32E, DEFA6, RTTN, GPHRA, ANXA9, BNIPL,
CDC42SE1, MLLT11, C1orf56, MINDY1, LMAN1, LOC654342, ZNF397, ZSCAN30, SERPINB10, GABPB2, GRP, FAM90A2P, RAX, LOC100505549, TCHH, FLG, XKR5, TUFT1, ANKRD20A1, RPRD2, PCSK5, GJA5, CDH7, PIK3C3, SERPINB5,
ASXL3, MRPL9, C8orf74, CERS2, LINC-ROR, PSMB4, CBLN2, HORMAD1, MTMR9, GATA4, CPLX4, MIR5583-2, MIR5583-1, OACYLP, HRNR, CRNN, FLG2, SCARA5, VPS45, CSTF2T, KIAA1328, BCL9, ONECUT2, LOC100505817, TDRKH,
H2BC20P, PHLPP1, SETDB1, STMN4, PRUNE1, CRCT1, LCE5A, MBD2, MRPS21, SERPINB8, TMX3, RELCH, CCDC178, SNX27, CTSB, RAB13, RPS27, CRTC2, CREB3L4, SLC39A1, JTB, CD226, MIR605, SLC39A11, NBPF10,
LTAP1, CFAP141, MIR190B, RNF152, SEC11C, FCGR1CP, S100A6, S100A5, CHTOP, S100A14, S100A1, S100A16, S100A13, NPR1, ILF2, S100A4, S100A3, S100A2, RORC, NBPF14, GNRH1, DENND4B, MIR4529, SLC27A3, GATAD2B,
LINC00624, TDRP, PINX1, BLK, ZNF281, LOC286083, DDX59, CD1C, HAX1, TPM3, TBL1X, CD1A, LOC646268, S100A7, S100A7P3, KCTD9, CSGALNACT1, S100A7A, S100A8, CDCA2, ATP8B1, TSEN15, SPRR2G, SPRR2F, SPRR2C,
ALPK2, S100A12, LELP1, PRR9, ZBED6, IL6R, EBF2, SETBP1, LORICRIN, PGLYRP3, TNN, ADORA1, PGLYRP4, LOC100505776, LAX1, LINC00260, SNORA77, BTG2-DT, BTG2, CYB5R1, ETV3, CYCSP52, ETV3L, KIAA0040, CHI3L1,
CHIT1, PTGS2, PRG4, OCLM, TPR, ODR4, RABIF, ADIPOR1, TMEM183A, MTMR7, INSRR, SH2D2A, KLHL12, C18orf63, TIMM21, FBXO15, CYB5A, ASCL5, GS1-279B7.1, IVNS1ABP, CRABP2, MRPL24, ISG20L2, METTL25B
